L-asparagine transmembrane transporter activity
Canis lupus familiaris, Gene Ontology annotations

Enables the transfer of L-asparagine from one side of a membrane to the other. L-asparagine is the L-enantiomer of alpha-aminosuccinamic acid.

Identifier: GO:0015182
Parent terms: is a neutral L-amino acid transmembrane transporter activity; is a L-amino acid transmembrane transporter activity
Child terms with annotated genes: L-asparagine, sodium:proton antiporter activity (1); L-asparagine:sodium symporter activity (1)
Aspect: molecular function
Evidence codes: IBA biological aspect of ancestor; IEA electronic annotation

Genes annotated directly (3):
- SLC38A3 (solute carrier family 38 member 3): enables, IBA; IEA
- SLC38A7 (solute carrier family 38 member 7): enables, IBA; IEA
- SLC38A9 (solute carrier family 38 member 9): enables, IEA
